CD4 T Cell memory - Blood
Homo sapiens, Enrichr library HuBMAP ASCTplusB augmented 2022

Set type: marker genes of a cell type
Resource: https://hubmapconsortium.github.io/ccf-asct-reporter/

Genes (117):
TRAV21, LEF1, TMEM204, CD40LG, ARID5A, THEMIS, TNIP2, IFI6, TRBV3-1, ANXA5, CD96, ODC1, TRBV5-1, TPD52L2, NME1, GRAP2, ADAR, ICOS, TRAFD1, FKBP15, LCK, ITK, STX12, UBASH3A, SIRPG,
CRIP1, SIT1, TRBV19, TRAC, PARP12, BCL11B, CD3G, IL2, CDK4, KLRB1, CD3D, FCMR, TRAV29DV5, IL4R, GZMK, TRAV8-6, TRAV12-1, TRAV13-1, GIMAP5, TNIP1, CD8B, STAT1, MAL, GZMM, NINJ1,
RAB35, TRBV29-1, CD247, TRBV2, TRBV20-1, ZNF831, CD28, TRAV8-2, CD2, TRAT1, PCED1B, TRAV9-2, NAPA, LBH, N4BP1, TRBV6-5, LTAP1, SQOR, PSAT1, PDZD8, CAMK4, CCR7, TRBC2, LTB, SHFL,
PYCR1, BLVRA, SEPTIN1, ERP44, GZMA, PRF1, CD6, TRAV17, IL24, ANXA2, TCF7, PVRIG, ZAP70, TRAV12-3, CD5, PEA15, SPOCK2, NELL2, TNF, STAT2, IL2RB, IL32, SOCS1, SCML4, SH2D1A,
SKAP1, CD3E, TRAV4, WARS1, TRBV9, RP11-23J18.1, CD27, TIGIT, TRBC1, FEN1, TRBV7-9, TRBV7-2, TRAV12-2, LGALS3, GATA3, TRAV19, NFKB2
